Organism: Bos taurus
Source: Gene Ontology annotations
Aspect: biological process
Evidence codes: IBA biological aspect of ancestor; IEA electronic annotation; ISS sequence or structural similarity

Genes annotated directly (5):
- CXADR (CXADR Ig-like cell adhesion molecule): involved in, ISS
- PIWIL4 (piwi like RNA-mediated gene silencing 4): involved in, IEA
- PKP3 (plakophilin 3): involved in, ISS
- LSR (lipolysis stimulated lipoprotein receptor): involved in, IEA
- ILDR1 (immunoglobulin like domain containing receptor 1): involved in, IEA

Genes annotated directly: involved in, IBA (4):
- FRAS1 (Fraser extracellular matrix complex subunit 1)
- FREM1 (FRAS1 related extracellular matrix 1)
- FREM2 (FRAS1 related extracellular matrix 2)
- PRRC1 (proline rich coiled-coil 1)

Further genes annotated to more specific terms (13):
INAVA, TFF3, IL17A, STRAP, TFF2, PBLD, HTR4, IL10RA, VSIG1, TFF1, NOD2, HSPB1, TLR9

GO term: epithelial structure maintenance
A tissue homeostatic process required for the maintenance of epithelial structure.
Identifier: GO:0010669
Parent terms: is a tissue homeostasis
Child terms with annotated genes: maintenance of gastrointestinal epithelium (13)
